Organism: Xenopus tropicalis
Source: Gene Ontology annotations
Aspect: molecular function
Evidence codes: IBA biological aspect of ancestor; IEA electronic annotation

Genes annotated directly (3):
- flvcr1: enables, IEA; IBA
- flvcr2: enables, IBA
- slc48a1: enables, IEA; IBA

Further genes annotated to more specific terms (1):
- abcb6 (ATP binding cassette subfamily B member 6 (LAN blood group))

GO term: heme transmembrane transporter activity
Enables the transfer of heme from one side of a membrane to the other.
Identifier: GO:0015232
Synonyms: haem transporter activity
Parent terms: is a transmembrane transporter activity
Child terms with annotated genes: ABC-type heme transporter activity (1)
